Gene set: HT144SKINFV1
Species: Homo sapiens
Database: Harmonizome dataset DepMap CRISPR Gene Dependency
Description: Melanoma cell line (Cancer Dependency Map)
Link: https://depmap.org/portal/cell_line/ACH-002458
Set type: cell line
Association: gene-cell line associations by sensitivity of cell line to gene knockdown
Measurement: relative cell proliferation

Genes (1671):
FTL, MRAP, SMIM22, PYCARD, C2orf72, CLMP, SLC36A2, GMPR2, HNMT, SMIM18, LMNTD2, CFAP119, TRMT44, ELN, XPNPEP1, ASPNAT, FKTN, METTL25B, MXD3, MRFAP1L1, PSMB10, ZNF500, CLDN18, IL17F, TERB2,
BFAR, TRIM23, PIGX, GDE1, RAB26, C5orf22, CDH26, THEM6, FAM168B, RNF138, FAM209A, TEX15, GCFC2, DNHD1, IFIH1, PNPLA2, BCKDK, PCDHA6, APOL3, PPP1R3D, ZNF565, HIRIP3, EMC9, LENG9, DNAAF19,
NKIRAS1, EFNA4, TMED1, RBM38, CABLES2, KLK10, NOXO1, TSPAN4, RND3, SRR, AJUBA, MACROD1, CTDSPL, SERPINC1, CTRL, ETHE1, TYW5, TMEM213, MPLKIP, TPGS2, TMED3, SELENOS, SH2B1, NRM, CORIN,
MUC7, CLDN9, RASIP1, FBXO33, DNAJC4, HMGXB4, GNAS, IGSF22, FKBP2, MANBA, PAQR4, CCDC190, HDGF, C9orf40, TMEM169, RUFY2, GBA1, ACAA1, ACADS, OGG1, BTBD6, ZNF672, PGBD2, NDUFV3, IFT70B,
TBL2, PRRG2, AMDHD2, LSMEM1, CRACR2B, KREMEN2, DAG1, PRSS12, POLM, TMEM52, EIF5A2, RSBN1L, IGFBPL1, TATDN3, PRKAB2, SOCS4, EME1, FBXL22, GALNT12, BIN1, AKAP10, SNX5, BCAS4, CHAC1, DCDC2B,
BMERB1, PLEKHB2, CNTF, VEGFB, TNFRSF12A, SPMAP2L, MAGEC2, RAD54L, DUSP19, TSSK6, CCN1, ADCK5, ORAI3, CHRNA10, SNX14, DNAJC12, TM9SF1, STPG3, PCDHA5, MMP25, SMCR8, TMEM130, XPA, ART5, APOL1,
PHYHIP, HAGH, SLC35F5, SHISA3, TBC1D22B, PRRC1, KIAA1328, RPS6KC1, C1RL, YWHAB, CNN3, RAB24, N4BP2L1, FBXL19, NIPSNAP3B, NME1, SCARB1, PROC, RBL2, CCL26, XIRP1, ABCB6, LYZ, PRMT3, GPC1,
SEMA4F, BOD1, SLC41A1, PP2D1, MGME1, TRMT13, SALL2, CHMP4A, TMEM263, AKR7A2, MLYCD, CCDC71, BTBD8, SDCBP, PHF1, SLC38A7, PRXL2C, PGLYRP1, FADS6, DHRS1, MORN1, BDH2, CASP9, FITM1, CLDN7,
PHLDA2, ADNP2, GAPDHS, SVIP, NME3, SLC35E2B, EVA1B, NIF3L1, ANXA2R, IGFALS, ZFP41, TXK, SPHK1, ATPAF1, ENOPH1, TSN, GATD1, ZNF747, MOB1A, CCSER1, TRIM41, UQCC6, TEC, CEP89, ZNF79,
STIM1, RNF169, ANHX, ADIG, RIPK2, APOL2, FBXL17, SNX21, KDELR3, IBTK, NFX1, TYW1, APTX, GATA5, ZFP91, QDPR, SUMF2, HMOX2, CCNG1, CALML6, CD40, PPIP5K1, MTARC2, SMCO3, ARL6IP6,
GALT, CCER2, THBS1, APEH, IFT38, RUSC1, TCP10L, PI4K2A, ZMYM2, C1orf74, FBH1, SPATA24, NAXE, UCHL3, TEX22, BCAT2, HNRNPUL1, CRTAP, SMIM5, HOXC11, PUSL1, SHCBP1, MPZL1, SLC25A16, TRIM7,
IGFLR1, FUS, STRN, SNX22, TBC1D23, IFI16, SLURP1, P2RY11, SCMH1, LCN2, TMEFF1, WDR54, PLAC8L1, LDB3, HES6, SLC22A5, CBR4, TSPYL4, PTPRCAP, CHAC2, GCH1, TRAPPC9, UBE2V2, CLEC4M, GABRB1,
CNGA1, KHK, IL12A, NT5C, TIGD6, ABCA2, EEF1E1, CAST, ELL3, STRN4, PPP1R16A, C3orf80, VWCE, TBR1, LRRC59, AACS, TRPT1, SLC51A, REX1BD, EEF1D, PIN1, MYO6, GNG8, DNAAF2, MARCKSL1,
SPATA13, GDPD1, PNCK, CAPN14, MMP23B, CSKMT, RILPL2, RMC1, NAPRT, PGAM5, TGOLN2, QPCTL, CAPN10, TRIM52, TMEM179B, C1QTNF12, ZNF695, QTRT1, REEP1, VILL, SLC17A9, CPZ, CATSPERG, SBK1, TRIM65,
MTFR1L, C6orf47, C5orf34, TMEM240, LRRC75B, FMC1, SLC17A6, TMBIM1, CDKN1B, TMEM196, SLC22A14, TOM1L1, DALRD3, IFT54, PDP2, NMRAL1, FSD2, GPR162, ZFYVE26, ZNF787, HELQ, SARAF, LRP3, RHBDL1, UBXN10,
XXYLT1, ZMYM5, TMEM87A, WNT2B, C4orf46, RAB33B, FBXL5, DUSP8, TMED6, FGF5, CXCL8, DDX43, KCNK15, SLC30A7, KCTD15, TESK1, TMEM234, POU5F1, TMEM217, JUND, HIPK1, CYP11B1, ZNF121, CCN6, ZNF512B,
ZNF692, CD302, DAGLB, SNAI3, RGS2, CMTM4, NENF, SSBP4, TTC24, GABRD, PHF13, ZNF831, GLI4, PTRH2, TIGD2, ARHGEF37, OGFR, NPL, ATRAID, SERHL2, NKX6-1, ANKRD40, HES4, SIMC1, MGAT2,
OAZ3, NMB, TMEM223, CCNT2, CA7, ADIRF, CEP72, KCNK7, TMEM243, RELL2, CALR, PHF2, TTC9C, COA1, SAMD11, OR52B2, B4GALNT4, ANKRA2, IMPACT, LCN6, ZNF138, RASL10A, RNF151, GLT8D1, HERPUD2,
SUN2, STARD3, SHISA2, UCK1, RAD23A, CLDN6, NBL1, FBXW4, EHMT1, FLOT1, SMYD5, LYPD2, PRKAB1, ZNF581, CHD2, LILRA2, OPTN, ACRV1, PEX39, ARRDC4, ZSWIM2, CREB3, PDK1, PLN, ZNF696,
DLL4, ATOH7, FYRD1, YTHDF1, GPAA1, TRMT2A, FBXO22, LBP, ITM2C, OXLD1, TLCD2, DUOXA2, PLPP5, DUSP26, SLC4A4, PPP2CB, SHMT1, LCT, STYXL2, QSER1, GPR75, UFSP1, PNLDC1, EPM2AIP1, SNX32,
ULBP2, GMFG, CHMP4C, ZBTB47, C3AR1, RNPEP, CCRL2, AGO4, CNBP, MOGAT1, BORCS8, ACOX2, SYCP2, CRY1, TRIOBP, C17orf67, TIGD5, WDR62, ACOX3, ZNF420, SLC16A13, BLOC1S2, DUSP4, HENMT1, PRSS36,
TMEM9B, DGKA, KCTD12, PIGM, BBS1, CD68, PHLDA1, ITGA6, MYO19, SACK1E, SIGLEC10, ANTXR1, ACVR1C, PIGW, TAL2, CNIH2, ZNF281, CRLF1, TASL, LMF2, TMEM121, FLNB, PWWP2B, PITPNM3, CEBPB,
TAF15, EGR4, DNASE2, CCR6, GPBAR1, DIAPH3, EXOG, PRKAR2A, AK7, GCDH, PPIB, H2AC21, OSCP1, ATG4B, DCST1, ARR3, EXO5, FBXO45, GALNT2, TOB1, PRADC1, SIRT3, HELT, FIMP1, ZNF646,
HCFC1R1, GMIP, TRAF6, PLEKHG5, PLEKHN1, SULT1E1, PAQR9, TSPAN1, ARG1, PPM1H, MDH1B, OSTM1, BCL2L12, DNASE1, TMEM134, REEP2, CHAMP1, MROH6, SPATA19, TDRD9, SEC16B, ZBTB33, GLMP, SOX12, CA11,
MCFD2, ACSF2, LRRC23, MUC1, HOXA10, ETV3, CCDC138, GUCY2F, PRKCZ, RNF44, C11orf58, LAT, STMN4, H2AZ2, BICDL2, BLOC1S4, TFPT, GPIHBP1, HECTD3, CCDC142, HINT3, ANKRD13C, RFXANK, CPLX3, CREG1,
MARCHF4, SPSB3, OPN4, ZNF174, LRCH2, MNMIP1, TAPBP, PHYHIPL, COMMD6, SH3PXD2B, MELTF, HSD11B1L, ETNK2, DCUN1D4, B3GNT1, MFSD11, LARP6, LMCD1, PHKG1, GGA1, C11orf68, FLNA, NUDCD2, METTL23, ZNF428,
SEPTIN12, SLC30A4, DCBLD2, VAT1, NSMAF, TXLNA, MDP1, USP21, FNDC10, PCDH1, ARF5, CZIB, YIF1A, C1orf52, A4GNT, RTKN, GDF3, BGLAP, ARRDC1, TMEM60, PRDX5, CIB1, TRIB2, SMCO4, SHF,
HPS1, MAIP1, RHBDD3, SUGP2, ZNF707, E2F4, LPIN3, TMEM95, TEAD2, SGCA, DHRS11, LCAT, OSBPL8, CSTB, ARAP3, SIGMAR1, RHOT2, S100A1, RRP1B, SELENOH, MELK, P2RX3, CYP8B1, AGRN, ADAMTS1,
FAHD2A, LIN7C, TG, FAM120C, HOXA13, KLC3, TIMP2, MIB2, H4C2, LYRM7, ZNF232, CERCAM, H3C1, RBBP7, TBC1D12, OTUD7B, CHRND, SFR1, TMEM208, ZBED4, GHRL, NUDT12, GLA, SPRED3, RHOBTB2,
GSTK1, HNRNPA0, SELENOO, STAB1, RAB37, LONRF1, CCDC184, CDS1, CNTN6, PEX10, HEATR9, SLC17A7, PEBP1, SYN1, MBOAT7, NACC1, MUC15, UBE2A, DNM1, CHRNG, SLC9A4, ANKRD13A, COMMD9, ALKBH2, TIA1,
FBXL6, SNX33, C18orf63, BAG1, CCNO, ZMYM4, BOK, TM7SF3, EPHX4, FCRL3, TEAD4, PRKAG1, KIAA1549L, CCNY, KLHL42, STIMATE, PGAP2, CCDC85B, CELF5, OR10V1, USF2, VPS26B, BBS7, KIF3C, RAB15,
PNRC1, H4C1, RCN2, FKRP, ZNF451, SYTL1, CDK5, DIPK1A, THAP10, NEURL1, MYCBP, GSDMD, ARHGEF11, ARMC6, ABHD12B, LASP1, ATN1, MRM1, CORO7, GALK1, HYKK, RPS6KA5, HNRNPD, C8orf82, ZDHHC16,
PDHX, TMEM170A, SLC25A29, SCPEP1, SIRT4, PSPC1, PMP22, ALKBH5, DLGAP3, RAET1G, CETP, HSP90AA1, FAM89B, C22orf23, KHDC1, PLPPR2, PUM2, KHDC4, TMEM216, DNAH10, RAB21, MUS81, TM7SF2, PCGF6, IQCH,
CYP27B1, NAT1, SPR, HHATL, IFNA16, TAS2R4, LRRC32, SLC27A5, FBXW5, SIGLEC5, FAM219A, IL17RA, NTMT1, RNF181, IQCC, LTB4R2, PMS2, FAHD1, DKK1, ERI3, SERINC4, SYNGR4, A1BG, THBS3, POGK,
CCNI, HNRNPUL2, ACER3, ARL14, DEPDC4, UBE2O, NAA11, PIK3C2A, NRBP2, SYNGR1, SSR2, PHKG2, COMMD8, SOX10, TMEM229A, ZFP36, NRIP3, COQ9, H2BC18, NOAZFP, TSSK4, PSME1, WNT4, PNOC, HNRNPH3,
APRT, TPPP3, TSTD2, REC8, SERF2, FAM209B, CDC25C, UNC45B, SEL1L3, SIGLEC8, BRICD5, VAMP8, TRIB3, ANKS6, DGCR6L, ANP32E, C8orf33, RIN1, SEC24D, C11orf91, TTL, TGFB1I1, ZSCAN29, CA3, PIDD1,
BRAF, PIAS3, CIDEB, FMN1, TMEM141, WDR87, TMEM214, ZC3H3, CCL21, EMC8, SLC22A4, PURA, SAMD15, EIF1B, ZNF687, EOLA2, ZNF32, HOXB9, BRK1, YJEFN3, ATAD3B, BOLA1, SLC37A3, C12orf57, SYT7,
PCDHB12, SRARP, COQ3, KPNA4, ARPC1A, EMC6, GH2, PUS1, AVIL, ANGEL2, HOXA1, LRRC19, PTGES2, TMEM33, TRIM54, MACROH2A1, TPM2, SFRP2, DENND5A, MSRB1, SYCE2, PGBDF, IFI30, GOLPH3, TCN2,
CMTM6, PFKFB4, KRT2, BAD, MTX1, PLPPR3, STX12, MRGPRX2, SLC50A1, IWS1, IGHMBP2, MAP3K11, ALKBH7, STRC, ENDOG, BCKDHB, RXRB, ATP9A, CALM3, MRNIP, SLC6A8, MAFF, GTSF1, PEF1, SREK1,
VWA1, RBM23, COX18, FKBP10, GDF2, PAXX, PIANP, PUS10, ATPSCKMT, BCL2L2, MAP1LC3A, H1-0, TLCD1, TULP1, PLXDC1, FBXO6, HTATIP2, ANKRD6, NSMF, IER5L, FLNC, OR2H2, KIAA0930, GTPBP2, TBC1D22A,
TRIM38, ABHD10, KCNC3, ARHGDIA, ZNF771, SLC25A11, CLN6, TMX4, C3orf70, RRAD, GUCD1, ATP13A1, ZNF200, SLC25A10, TM6SF2, ANKRD55, BTBD1, PGLYRP4, SYCP3, MCEE, PNKD, ACOXL, FKBP3, MTERF4, TMEM150A,
HNRNPR, C16orf86, JKAMP, ZNF430, MICALL1, PANK3, CALHM4, FAM161A, POMGNT1, SHBG, SFT2D3, CCDC43, RSPH6A, LIMD2, PDF, FAAP20, RDM1, PAQR6, NAA40, TNIP3, TSPAN31, ISYNA1, NUDT22, CR1L, IFRD1,
NUDT16L1, HDDC2, SLC43A2, TSPAN9, EIF4E3, TCFL5, SLC25A42, TMEM177, FOXH1, MAMDC2, CPT2, MBLAC1, RPE65, ARHGAP10, OTOL1, CALU, ENO2, NSUN5, ARPC5, RSPRY1, SORCS3, COQ10A, IGFN1, SH2D1B, OR2F2,
SSH3, TRIM50, SELP, ACP6, TLCD3B, CSHL1, MT1X, EHBP1L1, WNT3A, SYN3, DPYSL3, HYAL3, ARID3B, CAVIN4, CALM1, ESPNL, NDUFAF2, DRC8, CPSF7, RABEPK, TMEM79, ANKRD10, RAPGEF6, CACNB1, CSGALNACT2,
FIBP, SLURP2, ENTREP3, ARHGAP33, YY1AP1, HTN3, SLC25A18, ATG4D, GOT1, ZNF629, GFY, RTL8B, TMEM186, ISOC2, PLD4, EPHA7, TMEM14C, CGB7, CRYL1, PAQR3, NNT, LHFPL6, ST3GAL3, TMEM198, TMED7,
CSTL1, SDF2, RETREG1, UCHL1, FAM76B, CCDC9, CDC42BPG, PITHD1, NFATC2IP, TKTL1, TMOD4, KHNYN, CAMSAP2, TIMM17B, DCP2, IL12RB1, ZC3H12B, ARL4C, SPINK4, PSMD9, APH1B, S100P, SIGLEC9, FN3KRP, ASPH,
THAP9, RHOG, TMEM18, ZNF473, FGL2, LYPD1, FAM124B, OR2A2, ACTL7A, UBR2, SLC9B2, BEND4, MTHFD1L, CDC42EP2, FBXO21, OAZ2, SAC3D1, JAZF1, GGN, ATF5, ESCO2, UBN1, SNCG, CRYZ, KHDRBS1,
PLPBP, SYCP2L, TOR1AIP2, MAGEF1, SLC22A7, MEMO1, CELA3A, BNIPL, UPP1, HRH4, CAPS, AP3S1, OR51B5, LRRC41, FAP, ESRP2, URGCP, GLB1, PAGE2, CTDSPL2, HOXD13, CIPC, RSAD1, UBL4A, CADPS2,
XRRA1, MKRN2, SLC23A1, ZBTB37, IQCN, YPEL1, UQCC3, ADM5, PYGL, SHC1, C16orf96, SCRN2, SLC39A13, WASF1, CYBA, DPYSL4, TMEM109, RSBN1, SZT2, ARSB, SHH, ZNF639, ORM1, CIAO2A, TASOR,
ZKSCAN2, REST, MGAT5, GBA2, SLC30A9, CIMAP1A, HMCES, GDPGP1, NT5DC2, SRPX2, SERINC3, B3GNT4, PHLDA3, WDR83OS, RASSF4, ALKBH3, VSIG10L, IRF7, ATF6B, SCAMP4, RIGI, WRAP53, MIF4GD, LMTK3, LRRN4,
MAT2B, HTR1B, F13B, COL4A1, GAS2L2, SLC60A1, GJD4, ZNF417, EXTL2, PRRC2C, PROCA1, COXFA4L3, XYLT2, DLX6, C6orf141, APC, RFX5, NUDT8, NDRG4, CLK1, PDSS2, ADCY3, GPR149, CDPF1, LTC4S,
MGAT4B, APOC3, RPRML, NKX2-8, ARAF, GKN1, MMD, CHRAC1, AFAP1L1, TIPE1, SYDE2, ANKRD1, SRSF9, CD244, FGR, SETD6, DPP7, PCDH11X, SBSN, CMTM5, SGPL1, ENKD1, IFNA4, ALDH7A1, C18orf32,
GRB14, CAPN1, ITPKA, MAT1A, STAC3, CATSPERD, GNAT2, TBX6, PHACTR3, SLC35E1, AARSD1, MIOX, LUZP4, CLCC1, LTA4H, PCSK9, ABHD3, IL9R, KCTD8, FBXO30, SLITRK3, CDIP1, FAM177A1, PCDHB14, SSR1,
ZNF414, VIPR1, NES, ATP5MGL, PIH1D1, PVRIG, SOX4, TGFB1, BET1L, RBBP8NL, ATP5IF1, SPATA25, FOSL2, ZNF133, BTG2, ZNF367, TMED5, GLRX2, PPL, DDN, COBLL1, AGO3, SAAL1, TSPAN7, MINDY1,
CDK2AP1, TGFBRAP1, VPS8, UBE2Q2, ZBTB7C, SBF2, ZDHHC12, MEX3A, ZNF304, SUMO1, CPLANE1, EPC2, TMEM220, E2F7, KDM3A, FANCD2OS, HAPLN4, NMNAT2, HHAT, KIFBP, OTOP2, RAB40AL, ZNF749, PEX5L, LRRC10B,
INCA1, P2RY6, SERP1, C2orf68, MTMR4, MFSD1, HYI, MAP6, TOP1MT, DHRS4L2, AGO1, MYL3, INPP5E, GPRASP1, SPATA2L, RMDN1, H1-10, CENPF, SRI, PTOV1, TCF19, LURAP1, KLHL17, MZF1, TRAF7,
SLC34A3, MBTD1, UIMC1, RAB11B, CD53, ALLC, INSM2, TEKT2, CAMK2N2, ZNF185, ZNF24, TXNDC17, B3GAT2, INO80E, FUCA2, KIF2C, CACNB3, MOB3C, C2CD5, PIGH, NET1, SH3BP5L, HAPLN2, LRIG2, TMEM161B,
HPCAL4, PDK2, NT5DC1, DEDD, CYP2A13, KIAA2013, SGK1, TMEM86A, PBK, SDHAF1, SETD4, DTD2, EEF1AKMT3, FCER1G, LIPE, GPR137B, SDR39U1, DERL2, ATMIN, WNT9A, CDC42EP5, ERVFRD-1, RIMS3, CXXC4, MDM4,
CLDND2, KMT2B, BTG3, ZFAND5, MTFP1, LYPD6B, FAM131C, RAB40B, CCDC74A, C2CD2, GNAT3, UQCC4, ADPRS, NAP1L3, BIRC2, DYNLT3, AIF1L, CACNB4, PCDHB16, ELK4, C17orf58, C19orf12, WRNIP1, AZIN2, MISP,
ICMT, CTAGE1, CORT, MLKL, CNFN, SCGB2B2, HERC4, TNK2, CASKIN2, ZNF394, CAMK2A, TMEM69, CHRM4, MAZ, PABPC4, ZNF684, POFUT1, ABCB10, ARHGAP19, ZNF587B, CCDC158, POLD4, MORN4, SNX11, ZNF622,
BRMS1L, PLEKHM1, ENTPD7, MANSC4, KCTD17, SRRM2, MAP3K12, BSCL2, ZFAND1, LACRT, TMEM233, CCER1, UCHL5, NDUFS3, PDE4A, MXRA7, CSTF2, TCF25, NAALADL2, CCDC137, GOLGA3, DPY19L2, DENND10, DGCR6, C11orf16,
PLEKHG3, GPX8, PYURF, RGN, FUCA1, IL6R, ZCCHC10, TMEM278, MAGEA12, SAFB, ATP9B, RETSAT, SCNN1D, TMEM138, MZT2B, CCNB1IP1, H3C2, PARL, XPNPEP3, COX7A2L, CKLF, MAGEB1, ZC3HAV1, OAZ1, HES3,
DDIT3, DNAAF1, MYDGF, DDIT4, SPIC, TRIM27, RDH5, SURF1, YIPF2, LRRC10, TACR3, ZNF638, TMEM47, FAM178B, TMEM127, SNCB, GATAD2A, RPS6KA6, MTHFS, RAB6B, PLAA, SLC25A34, FKBP8, HRH3, SYNJ2,
ARFGEF2, NME2, YPEL3, GNB4, CDC25A, TMEM161A, CILP2, FAM53C, HDIP1, FKBP14, PDGFA, MINDY2, RABAC1, MRGPRX3, FBXO28, PTF1A, DSTYK, GAB4, MPO, H2AJ, GPBP1L1, POLH, TARBP2, CLEC4E, ZBTB48,
PODXL, EIF4EBP3, MANF, HAO2, MORF4L2, PIGY, ASPHD1, LTBP3, HOXD11, NR1I3, SIX5, ALKAL1, PTPN18, CSRNP1, KCTD16, MRPS18C, LRRC75A, FBLN2, C5orf24, TMEM86B, H3C7, FABP6, CDK5R1, LHB, ADAMTS6,
TALDO1, HLA-DMA, PTTG1, IER3IP1, NIPSNAP1, BAG2, MTCL2, UPK1A, PYCR1, CLN5, CCDC13, TOR3A, PIBF1, STK31, SALL3, PNPLA8, PPP2R2A, SLC22A3, NDUFS4, GOLIM4, CFAP97D1, SV2A, PFDN4, SYNCRIP, ANKRD65,
GNS, PDP1, KCNK18, PCDHB2, EMC10, GLYAT, GK5, MLH1, HES7, UNC119, SELENOM, MRTFA, APOBEC2, TTC32, VKORC1L1, PPP6R2, GPR45, UBXN1, PPIL6, TMEM254, TNS1
